Gene list: pole
Species: Homo sapiens
Database: Harmonizome dataset GeneRIF Biological Term Annotations
Description: polymerase (DNA directed), epsilon, catalytic subunit. This gene encodes the catalytic subunit of DNA polymerase epsilon. The enzyme is involved in DNA repair and chromosomal DNA replication. Mutations in this gene have been associated with colorectal cancer 12 and facial dysmorphism, immunodeficiency, livedo, and short stature. [provided by RefSeq, Sep 2013] (NCBI Entrez Gene Database, 5426)
Set type: biological term
Association: gene-biological term associations from literature-supported statements describing functions of genes
Measurement: association by literature curation

Genes (36):
- PF4 (platelet factor 4)
- KIF2C (kinesin family member 2C)
- MAP9 (microtubule associated protein 9)
- ITPRID2 (ITPR interacting domain containing 2)
- NIN (ninein)
- TPX2 (TPX2 microtubule nucleation factor)
- CEP57 (centrosomal protein 57)
- CCR2 (C-C motif chemokine receptor 2)
- AURKB (aurora kinase B)
- KIF15 (kinesin family member 15)
- RCC1 (regulator of chromosome condensation 1)
- CACNA1C (calcium voltage-gated channel subunit alpha1 C)
- CKAP5 (cytoskeleton associated protein 5)
- ASPM (assembly factor for spindle microtubules)
- MYO1B (myosin IB)
- LIMK1 (LIM domain kinase 1)
- AURKA (aurora kinase A)
- CENPE (centromere protein E)
- SMC1A (structural maintenance of chromosomes 1A)
- KIF2A (kinesin family member 2A)
- FAM3D (FAM3 metabolism regulating signaling molecule D)
- NDC80 (NDC80 kinetochore complex component)
- CHM (CHM Rab escort protein)
- PLK1 (polo like kinase 1)
- SCP2 (sterol carrier protein 2)
- BUB3 (BUB3 mitotic checkpoint protein)
- PLEKHG6 (pleckstrin homology and RhoGEF domain containing G6)
- SPAG5 (sperm associated antigen 5)
- EZR (ezrin)
- DAOA (D-amino acid oxidase activator)
- NFATC2 (nuclear factor of activated T cells 2)
- TJP1 (tight junction protein 1)
- POLE (DNA polymerase epsilon, catalytic subunit)
- TRA (T cell receptor alpha locus)
- POLD1 (DNA polymerase delta 1, catalytic subunit)
- KPNB1 (karyopherin subunit beta 1)
